# FGFR2 (fibroblast growth factor receptor 2)

Organism: Homo sapiens
Source: KEA3, GTEx.coexp library
Content: genes co-expressed with the kinase across GTEx samples

Co-expressed genes (300):
ABCA2 ABHD12 ABHD17B ABHD6 ACBD5 ACSBG1 ADARB2 ADARB2-AS1 ADORA1 AGAP1 AGPAT4 AMER2 ANKIB1 ANKRD40 ANKRD65 ANKS1B ANLN APLP1 ARAP2 ARHGEF37 ASPHD1 B3GAT1 BCAS1 BCL2L2 BDNF-AS
BMP7 BOK C10orf90 C12orf76 C18orf32 C21orf91 C22orf46P CA14 CADM4 CARNS1 CBR1 CCDC13-AS1 CDH20 CDK18 CDK19 CDK2AP1 CELSR2 CENPB CERCAM CHADL CLCN3 CLDND1 CLIP2 CLN8 CMTM5
CNDP1 CNP CNTN2 CNTNAP4 COBL COLGALT2 CPB2-AS1 CTTNBP2 DBNDD2 DBX2 DDR1 DIP2B DLG1 DLG2 DNAJB2 DOCK1 DOHH DPYSL5 DSCAML1 DTNB DYNC1I2 DYNC1LI2 EDIL3 EFS ELOVL1
ELOVL2 ELOVL7 EML2 ENOPH1 EPN2 ERBIN ERMN ERMP1 EVI2A FA2H FAHD2CP FAM124A FAM13C FAM171A1 FAM181B FBXW4 FEZ1 FGF1 FMNL2 FN3KRP FNTB FRMD5 GAL3ST1 GDF1 GFAP
GJC2 GMFB GNAI1 GOLGA7 GPM6B GPR143 GPR151 GPR37 GPR62 GPRC5B GPSM2 GRID1 GRM3 HAPLN2 HCN2 HDAC2-AS2 HEPACAM HIPK2 HOXD1 IGSF8 ITPKB JUN-DT KCNJ10 KCNQ1DN KIAA0930
KIF5B KIF6 KLHL32 KLK6 LAMP2 LANCL1 LDLRAD4 LGI3 LHPP LINC00320 LINC00323 LINC00609 LINC00639 LINC01102 LINC01103 LINC01299 LINC01310 LINC01315 LINC01445 LINC01549 LINC01608 LINC01630 LINC01792 LINC01877 LINC01978
LINC02226 LINC03122 LLGL1 LMCD1-AS1 LPAR1 LRP4 LRRC63 MAG MAP6D1 MAP7 MARCKSL1 MBP MDGA2 MEGF10 MFSD6 MMD2 MOB3B MOBP MOG MTMR10 MTSS2 MTURN MVB12B MYRF NACAD
NACC2 NAP1L6P NEO1 NIFK-AS1 NIPA1 NIPAL3 NKAIN2 NKX2-2 NKX6-2 NPAS3 NTM-AS1 OLIG1 OLIG2 OMG OPALIN OR2L13 OR2L2 OR9A2 P2RX7 PAAF1 PACC1 PACS2 PAIP2B PAPSS1 PAQR4
PAQR6 PAQR8 PCDH9 PCYT1B PDE6B PEA15 PEX5L PHACTR3 PHGDH PHLPP1 PIP4K2A PKP4 PLEKHB1 PLLP PLP1 PLPP2 PMP2 POGK POU3F2 POU3F3 PPP2CB PPP2R2C PRR18 PRRG1 PRTFDC1
PSEN1 PSRC1 PTPRD PXK QDPR QKI RAB11FIP4 RAC1 RAPGEF5 RASSF2 RFTN2 RNF13 RNF141 RNF220 ROM1 RUFY3 S100B SALL1 SAP18 SCD5 SEC14L5 SEMA4D SEPTIN4 SEPTIN7 SEPTIN8
SGK3 SH3GL3 SHTN1 SIRT2 SLAIN1 SLC24A2 SLC44A1 SLC48A1 SLC5A11 SLC6A9 SLCO1A2 SNORC SOX21-AS1 SOX8 SPAG16 SPOCK3 ST18 STAMBP STMN4 STXBP3 SYNJ2 TBC1D12 TF TMEFF1 TMEM144
TMEM151A TMEM229A TMEM235 TMEM278 TMTC2 TMTC4 TP53INP2 TRAK2 TRAM1L1 TRIM2 TRIM41 TSC22D4 TSR2 TTYH2 TUBA1A TULP4 UBL3 UGT8 VXN WNK1 WWOX ZFYVE16 ZNF326 ZNF536 ZNF664
